PBMC-L1-Monocyte
Homo sapiens, Enrichr library Azimuth 2023

Set type: marker genes of a cell type
Resource: https://azimuth.hubmapconsortium.org/

Genes (9):
- AIF1 (allograft inflammatory factor 1)
- FCN1 (ficolin 1)
- LYZ (lysozyme)
- MNDA (myeloid cell nuclear differentiation antigen)
- NEAT1 (nuclear paraspeckle assembly transcript 1)
- PSAP (prosaposin)
- S100A9 (S100 calcium binding protein A9)
- SERPINA1 (serpin family A member 1)
- TYROBP (transmembrane immune signaling adaptor TYROBP)
